Disease: Carney complex - trismus - pseudocamptodactyly syndrome
Species: Homo sapiens
Database: GenCC gene-disease validity submissions
Identifier: MONDO:0012137

Shown not to apply (1):
- MYH8 (myosin heavy chain 8): refuted evidence (autosomal dominant, G2P) PMID:15282353 PMID:15590965
